Gene list: Secondary malignancy of brain/spine
Species: Homo sapiens
Database: Enrichr library PheWeb 2019
Set type: genes mapped to variants associated with a trait
Resource: http://pheweb.sph.umich.edu/

Genes (26):
- NDNF (neuron derived neurotrophic factor)
- POU6F2 (POU class 6 homeobox 2)
- NAF1 (nuclear assembly factor 1 ribonucleoprotein)
- TNIP3 (TNFAIP3 interacting protein 3)
- BUD13 (BUD13 spliceosome associated protein)
- ID2 (inhibitor of DNA binding 2)
- ATP2B1 (ATPase plasma membrane Ca2+ transporting 1)
- FHIT (fragile histidine triad diadenosine triphosphatase)
- CC2D2B (coiled-coil and C2 domain containing 2B)
- YTHDF3 (YTH N6-methyladenosine RNA binding protein F3)
- YWHAQ (tyrosine 3-monooxygenase/tryptophan 5-monooxygenase activation protein theta)
- CSNK1G3 (casein kinase 1 gamma 3)
- ZFHX3 (zinc finger homeobox 3)
- DDR2 (discoidin domain receptor tyrosine kinase 2)
- CDC14B (cell division cycle 14B)
- SLC35D2 (solute carrier family 35 member D2)
- JRKL (JRK like)
- STX8 (syntaxin 8)
- CCNJ (cyclin J)
- ETV5 (ETS variant transcription factor 5)
- RP11-690P14.4
- ROBO1 (roundabout guidance receptor 1)
- SMAD2 (SMAD family member 2)
- PTPN1 (protein tyrosine phosphatase non-receptor type 1)
- RBFOX1 (RNA binding fox-1 homolog 1)
- CDH8 (cadherin 8)
